Gene list: Choriocarcinoma
Species: Homo sapiens
Database: Enrichr library Rare Diseases AutoRIF ARCHS4 Predictions
Set type: genes associated with a disease
Resource: https://amp.pharm.mssm.edu/geneshot/

Genes (200):
ABCC1, ABCD1, ACIN1, ADAM8, ADAR, AKT1, ANAPC2, ANPEP, ANXA11, AP5B1, AP5Z1, APH1A, ARAP1, ARHGAP27, ARHGEF11, ARHGEF18, ARHGEF2, ATXN7L3, B4GALT5, BCL3, CANT1, CAPZB, CCDC71, CEBPB, CHMP4B,
CHPF2, CLCN7, CMTR1, CSK, CTDSP1, CTDSP2, CTSA, CTSZ, DCAF15, DLST, DNM2, DOT1L, EFHD2, EHBP1L1, EHD1, EHD4, ELF4, ELL, EML3, ERF, FAM120A, FBRS, FCGRT, FLII, FOSL2,
FURIN, GAA, GAK, GANAB, GATAD2A, GBP2, GNAI2, GNB2, GNS, GRAMD1A, GRINA, GRK2, GRN, HCK, HELZ2, HLA-A, ICAM1, IGF2R, IL13RA1, IL4R, INF2, INPPL1, ISY1-RAB43, KCNQ1, KDM2A,
KDM5C, KHNYN, KIAA2013, KLF13, LAMP1, LASP1, LGALS9, LILRB2, LITAF, LRP10, LYN, MAFK, MAN2B1, MAP2K3, MAP3K11, MAPKAPK2, MCL1, METRNL, MGAT1, MGAT4B, MINK1, MOGS, MVP, MYH9, MYO9B,
NADK, NBEAL2, NFKB1, NFKB2, NINJ1, NOP9, NUCB1, OGFR, OSCAR, PACSIN2, PARP10, PBX2, PCNX3, PGAP6, PHRF1, PIK3R5, PILRA, PIM3, PLCB3, PLEKHM2, PLEKHO2, PNPLA6, PPARD, PPP1R18, PPP6R1,
PRKCD, PXN, RAB20, RAB35, RAB5C, RAPGEF1, RARA, RELB, REXO1, RIPK1, RNF19B, RPS6KA1, RRBP1, RXRA, SBNO2, SDF4, SEC61A1, SECTM1, SEPTIN9, SH3BP1, SLC15A3, SLC16A3, SLC38A10, SLC39A7, SLC4A2,
SLC6A6, SMG5, SNX9, SPI1, SQOR, STAT6, STK40, STX11, STXBP2, SUN2, SUPT6H, SURF4, SZRD1, TAOK2, TAP1, TBC1D2B, TCIRG1, TEP1, TFE3, TGFB1, TGOLN2, TICAM1, TLN1, TMBIM1, TMEM127,
TMEM259, TNFAIP2, TNFRSF14, TNFRSF1A, TNFRSF1B, TNIP1, TNS3, TOM1, TRAPPC10, TRAPPC14, TRIM25, TRIP10, TYK2, TYMP, UBE2Z, UNC93B1, UPF1, VASP, WDR1, WDR81, ZC3H12A, ZDHHC5, ZNF710, ZNFX1, ZYX
